# glycogen catabolic process (GO:0005980)

Organism: Caenorhabditis elegans
Source: WormEnrichr library Coexpression Predicted GO Biological Process 2018
Set type: genes predicted for the term from their co-expression with genes already linked to it

Genes (200):
aagr-1, aagr-2, aat-4, abce-1, abcf-3, abhd-3.2, abt-4, AC3.5, acl-7, acly-1, acly-2, acox-1.4, acs-1, acy-4, adt-2, agef-1, alh-8, aman-2, apy-1, asm-2, asp-2, asp-3, asp-4, asp-5, asp-6,
B0303.11, B0395.3, bas-1, bcat-1, bli-3, C01B10.3, cand-1, cars-1, catp-3, catp-7, ced-1, cept-2, cgt-2, chc-1, cnnm-2, cnt-1, cogc-1, col-42, copa-1, copb-1, copb-2, copg-1, cpl-1, cpna-1, cpr-6,
cpt-2, csq-1, ctsa-1.1, ctsa-2, cyp-33C7, cyp-33C9, cyp-34A8, cyp-35A2, daf-8, dhcr-24, ears-1, eat-17, eat-6, ech-5, eelo-2, egl-4, elo-3, elo-6, epg-3, epg-5, erm-1, F09G2.1, F11F1.1, F35C8.5, F56F10.1,
fat-2, fat-4, fat-6, fce-1, fln-1, fshr-1, gba-1, gba-4, gck-4, gcn-1, gcp-2.1, gcy-28, gex-3, gfi-1, glna-1, gon-2, gpd-3, gsy-1, gta-1, gtl-1, hecd-1, hgap-2, him-4, hpo-11, hsp-6,
hxk-2, inx-16, ipla-1, itr-1, K02F3.2, K07E3.4, K08D8.5, K12H4.7, kcc-1, kcc-2, klf-1, kynu-1, ldp-1, lipl-5, marc-6, mca-3, mdh-1, men-1, mrp-1, mrp-3, mrp-5, ncr-1, nhx-8, nid-1, nrf-5,
nsun-2, nuo-5, nxf-1, oatr-1, pab-1, pad-1, par-4, pbo-4, pck-2, pcp-2, pcp-3, pezo-1, pgm-1, pgp-11, pgp-3, pifk-1A, pmt-1, pmt-2, pod-2, pph-5, ppk-3, psme-4, R06F6.8, R08F11.1, rabx-5,
rbc-1, rde-12, rle-1, rme-1, rme-8, sel-2, slc-17.6, sma-10, smf-3, smp-2, spl-1, spl-3, sptl-1, sqv-6, srdh-1, T04A8.7, T16G12.1, tars-1, tat-1, tat-5, tbc-14, tbc-9, tbh-1, tmem-135, tpi-1,
tsg-101, tsn-1, ttc-7, ttm-2, tub-2, txt-11, ubr-1, uggt-1, unc-116, uso-1, vha-6, vps-11, vps-54, wars-1, Y16B4A.2, Y32F6A.5, Y38F2AR.12, Y41D4A.4, Y47G6A.5, Y50D4B.4, Y54E2A.4, Y59C2A.2, Y70G10A.3, Y7A5A.1, zipt-2.1
